Gene set: analogous
Species: Homo sapiens
Database: Harmonizome dataset GeneRIF Biological Term Annotations
Set type: biological term
Association: gene-biological term associations from literature-supported statements describing functions of genes
Measurement: association by literature curation

Genes (60):
ABCC8, ANLN, ATAT1, BDNF, BRCA1, CBL, CD44, CD47, CFL1, CSTB, ECT2, EEF2K, EPAS1, FCGR2A, GON4L, GP6, HNRNPL, HRH3, HTT, IDO1, IDUA, IFNG, IL10, INSRR, ITGAV,
ITGB1, ITGB3, ITM2B, JAK2, KCNJ11, KCNJ8, MAP3K1, MB, NEDD4, NF1, OXT, PRKCA, PRODH2, PTEN, PTPN22, RAD51C, RNF8, S100A6, S100B, SFTPD, SIRPA, SLC2A1, SOCS1, SPP1, STAT1,
STRA6, TAP1, TF, THOC1, TP53, TP63, TRAK1, TRAK2, TSHB, UBB
